caudal vein plexus
Danio rerio, ZFIN single-gene phenotypes, by affected structure or process

Post-vent vasculature which forms an interconnecting network of venous tubes. The caudal vein plexus forms via a very active period of angiogenic sprouting, beginning at 25 hpf when venous endothelial cells of the posterior cardinal vein sprout and migrate ventrally, then fuse with neighboring tip cells. This process reiterates during a five-hour window, forming a primordial plexus by 30 hpf. By two days of development, the primitive caudal vein plexus has matured into a complex, well-perfused, venous vascular network. Starting at 4 dpf the caudal vein plexus starts to remodel and simplify.

Identifier: ZFA:0001286
Parent terms: is a developmental vascular plexus
Aspect: zebrafish anatomy

Genes whose perturbation gives this phenotype (92):
- rasa1a (RAS p21 protein activator (GTPase activating protein) 1a): (malformed) y1Tg + MO1-rasa1a ZDB-PUB-140520-6; (increased size) y1Tg + MO1-rasa1a ZDB-PUB-140520-6
- nrxn1a (neurexin 1a): (decreased size) s843Tg + MO2-nrxn1a ZDB-PUB-120424-11; (malformed) s843Tg; sd2Tg + MO2-nrxn1a ZDB-PUB-120424-11; (blood circulation decreased occurrence) s843Tg; sd2Tg + MO2-nrxn1a ZDB-PUB-120424-11; 3 more
- ephb4a (eph receptor B4a): (morphology) y1Tg + MO2-ephb4a ZDB-PUB-180616-10; (malformed) sd2Tg; y1Tg + MO3-ephb4a ZDB-PUB-140520-6; (increased size) sd2Tg; y1Tg + MO3-ephb4a ZDB-PUB-140520-6; 3 more
- arhgef9b (Cdc42 guanine nucleotide exchange factor 9b): (sprouting angiogenesis process quality) ncv2Tg; ncv7Tg + MO1-arhgef9b ZDB-PUB-150115-9; (decreased width) y1Tg + MO1-arhgef9b ZDB-PUB-150115-9; (malformed) ncv1Tg + MO1-arhgef9b ZDB-PUB-150115-9; 4 more
- krit1 (KRIT1 ankyrin repeat containing): (sprouting angiogenesis increased occurrence) s843Tg + MO1-krit1 ZDB-PUB-140706-14; (fused with caudal vein plexus) krit1<ty219c/ty219c>; s843Tg ZDB-PUB-190910-1; (angiogenic sprout increased amount) s843Tg + MO1-krit1 ZDB-PUB-140706-14; 3 more
- lrp1aa (low density lipoprotein receptor-related protein 1Aa): (decreased branchiness) s843Tg + MO1-lrp1aa + MO4-tp53 ZDB-PUB-120718-11; (decreased branchiness) s843Tg + MO1-lrp1aa ZDB-PUB-120718-11
- tgfbr3 (transforming growth factor, beta receptor III): (morphology) y1Tg + MO2-tgfbr3 ZDB-PUB-150716-3; (sprouting angiogenesis process quality) y1Tg + MO2-tgfbr3 ZDB-PUB-150716-3
- acta2 (actin alpha 2, smooth muscle): (malformed) y1Tg + MO2-acta2 ZDB-PUB-211206-6; (malformed) y1Tg + MO3-acta2 ZDB-PUB-211206-6
- mtmr8 (myotubularin related protein 8): (decreased width) la116Tg + MO1-mtmr8 ZDB-PUB-100910-31; (decreased branchiness) la116Tg + MO1-mtmr8 ZDB-PUB-100910-31
- drosha (drosha ribonuclease III): (increased permeability) s843Tg + MO1-drosha + MO2-drosha ZDB-PUB-180118-15
- pdcd2 (programmed cell death 2): (malformed) y1Tg + MO2-pdcd2 ZDB-PUB-120718-38
- smad9 (SMAD family member 9): (decreased size) zf531Tg + MO1-smad9 ZDB-PUB-180531-12
- aggf1 (angiogenic factor with G-patch and FHA domains 1): (apoptotic process increased process quality) ncv13Tg; ubs4Tg + MO1-aggf1 ZDB-PUB-150108-9
- crip2 (cysteine rich protein 2): (increased distribution) crip2<ouc303/ouc303> (AB) ZDB-PUB-250313-32
- tgfbr2b (transforming growth factor beta receptor 2b): (apoptotic process increased occurrence) s843Tg + MO1-tgfbr2b ZDB-PUB-160809-6
- osr1 (odd-skipped related transcription factor 1): (dilated) AB/TU + MO2-osr1 ZDB-PUB-080915-23
- ada2b (adenosine deaminase 2b): (decreased amount) la2Tg/la2Tg + CRISPR1-ada2b + CRISPR2-ada2b ZDB-PUB-240523-11; (posterior side decreased amount) s843Tg/s843Tg + CRISPR1-ada2b + CRISPR2-ada2b ZDB-PUB-240523-11; (anterior side decreased amount) s843Tg/s843Tg + CRISPR1-ada2b + CRISPR2-ada2b ZDB-PUB-240523-11
- ftr82 (finTRIM family, member 82): (decreased amount) WT + MO2-ftr82 ZDB-PUB-170119-3; (morphology) la116Tg + MO2-ftr82 ZDB-PUB-170119-3; (sprouting angiogenesis decreased occurrence) la116Tg + MO2-ftr82 ZDB-PUB-170119-3; 2 more
- acvr1l (activin A receptor, type 1 like): (absent) acvr1l<m100/m100> (AB) ZDB-PUB-970210-6
- sox11b (SRY-box transcription factor 11b): (morphology) s843Tg + MO1-sox11b ZDB-PUB-130322-7; (angiogenic sprout decreased amount) s843Tg + MO1-sox11b ZDB-PUB-130322-7
- itga2b (integrin subunit alpha 2b): (morphology) y7Tg + MO4-itga2b ZDB-PUB-090828-16; (branchiness) y7Tg + MO4-itga2b ZDB-PUB-090828-16
- cep41 (centrosomal protein 41): (morphology) s843Tg + MO1-cep41 ZDB-PUB-191231-25; (morphology) s843Tg + MO2-cep41 ZDB-PUB-191231-25; (morphology) cep41<skk1/skk1>; s843Tg ZDB-PUB-191231-25
- slc39a5 (solute carrier family 39 member 5): (increased amount) cz3325Tg + MO1-slc39a5 ZDB-PUB-201022-4; (capillary decreased amount) cz3325Tg; is5Tg + MO1-slc39a5 ZDB-PUB-201022-4; (endothelial cell proliferation disrupted) slc39a5<zju30/zju30>; y1Tg ZDB-PUB-201022-4; 4 more
- sdcbp2 (syndecan binding protein (syntenin) 2): (cell population proliferation decreased occurrence) ubs13Tg; zf531Tg + MO1-sdcbp2 ZDB-PUB-190213-3; (developmental growth decreased efficacy) ubs13Tg; zf531Tg + MO1-sdcbp2 ZDB-PUB-190213-3
- naca (nascent polypeptide associated complex subunit alpha): (decreased thickness) la2Tg + MO3-naca ZDB-PUB-150929-13; (has fewer parts of type hematopoietic stem cell) la2Tg + MO3-naca ZDB-PUB-150929-13; (decreased thickness) ia5Tg; y1Tg + MO3-naca ZDB-PUB-150929-13; 1 more
- ptprb (protein tyrosine phosphatase receptor type b): (broken) AB + MO2-ptprb ZDB-PUB-121221-13; (disorganized) AB + MO2-ptprb ZDB-PUB-121221-13; (increased accumulation blood) AB + MO2-ptprb ZDB-PUB-121221-13
- bmper (BMP binding endothelial regulator): (mislocalised) y1Tg + MO3-bmper ZDB-PUB-180224-5; (increased distribution) y1Tg + MO3-bmper ZDB-PUB-180224-5; (increased amount) y1Tg + MO3-bmper ZDB-PUB-180224-5; 2 more
- gtpbp1l (GTP binding protein 1, like): (morphology) la116Tg + MO2-gtpbp1l ZDB-PUB-221224-8; (morphology) la116Tg + MO1-gtpbp1l ZDB-PUB-221224-8
- fbn3 (fibrillin 3): (disorganized) fbn3<gw1/gw1>; y1Tg ZDB-PUB-081001-6; (disorganized) fbn3<gw1/gw1> + MO1-fbn2b (AB) ZDB-PUB-081001-6; (disorganized) fbn3<gw1/gw1> (AB) ZDB-PUB-081001-6; 2 more
- f3a (coagulation factor III, tissue factor a): (sprouting angiogenesis disrupted) y171Tg + MO1-f3a ZDB-PUB-220408-2; (morphology) y171Tg; y7Tg + MO1-f3a ZDB-PUB-220408-2
- adtrp1 (androgen dependent TFPI regulating protein 1): (dilated) y1Tg + MO3-adtrp1 + MO4-tp53 ZDB-PUB-181221-11; (dilated) y1Tg + MO4-adtrp1 ZDB-PUB-181221-11; (disorganized) y1Tg + MO4-adtrp1 ZDB-PUB-181221-11; 8 more
- hapln1b (hyaluronan and proteoglycan link protein 1b): (dilated) zn1Tg + MO1-hapln1b ZDB-PUB-090330-6
- bcar1 (BCAR1 scaffold protein, Cas family member): (angiogenesis decreased process quality) bcar1<u7000/u7000>; y1Tg ZDB-PUB-201002-160; (angiogenesis decreased process quality) bcar1<u7000/u7000>; um13Tg; y7Tg ZDB-PUB-201002-160; (decreased area) bcar1<u7000/u7000>; um13Tg; y7Tg ZDB-PUB-201002-160; 2 more
- adamts18 (ADAM metallopeptidase with thrombospondin type 1 motif, 18): (decreased size) y1Tg + MO1-adamts18 ZDB-PUB-191114-1; (decreased area) y1Tg + MO1-adamts18 ZDB-PUB-191114-1; (morphology) y1Tg + MO1-adamts18 ZDB-PUB-191114-1
- bmpr2a (bone morphogenetic protein receptor type 2a): (decreased size) s843Tg + MO3-bmpr2a ZDB-PUB-110602-1; (morphology) s843Tg + MO3-bmpr2a ZDB-PUB-120822-7
- int: (increased diameter) int<s413/s413>; s843Tg ZDB-PUB-070614-17
- cxxc5a (CXXC finger protein 5a): (morphology) s843Tg + MO4-cxxc5a ZDB-PUB-131119-23
- ndst1b (N-deacetylase/N-sulfotransferase (heparan glucosaminyl) 1b): (increased accumulation blood) AB/TU + MO1-ndst1b ZDB-PUB-091101-17
- bmpr2b (bone morphogenetic protein receptor type 2b): (decreased size) s843Tg + MO3-bmpr2b ZDB-PUB-110602-1
- tal1 (T-cell acute lymphocytic leukemia 1): (decreased amount) s843Tg + MO4-tal1 ZDB-PUB-160716-21
- hs6st2 (heparan sulfate 6-O-sulfotransferase 2): (perforate) y1Tg + MO1-hs6st2 ZDB-PUB-070122-38; (perforate) sd2Tg + MO1-hs6st2 ZDB-PUB-070122-38; (malformed) sd2Tg + MO2-hs6st2 ZDB-PUB-120424-11
- cald1b (caldesmon 1b): (decreased size) WT + MO1-cald1b ZDB-PUB-081105-18
- ctb: (increased diameter) ctb<s479/s479> (TL) ZDB-PUB-070614-17; (morphology) ctb<s479/s479> (TL) ZDB-PUB-070614-17
- ephx2 (epoxide hydrolase 2, cytoplasmic): (morphology) s843Tg + MO2-ephx2 ZDB-PUB-120607-7; (morphology) s843Tg + MO1-ephx2 ZDB-PUB-120607-7
- klf2a (KLF transcription factor 2a): (malformed) s843Tg + MO1-klf2a ZDB-PUB-180327-14; (decreased distribution) WT + MO1-klf2a ZDB-PUB-180327-14; (sprouting angiogenesis decreased occurrence) s843Tg + MO1-klf2a ZDB-PUB-180327-14
- fmnl3 (formin like 3): (blood vessel endothelial cell has fewer parts of type blood vessel endothelial cell filopodium) ncv1Tg; ncv6Tg + MO1-fmnl3 ZDB-PUB-150115-9; (decreased width) y1Tg + MO1-fmnl3 ZDB-PUB-150115-9; (malformed) y1Tg + MO1-fmnl3 ZDB-PUB-150115-9; 2 more
- sulf1 (sulfatase 1): (disorganized) s844Tg; sd2Tg + MO3-sulf1 ZDB-PUB-130904-17
- itgav (integrin subunit alpha V): (ventral region decreased diameter) s843Tg + MO1-itgav ZDB-PUB-130221-18
- camsap2b (calmodulin regulated spectrin associated protein family member 2b): (morphology) zf495Tg + MO1-camsap2b ZDB-PUB-180317-13
- cdc42 (cell division cycle 42): (sprouting angiogenesis process quality) y1Tg + MO2-cdc42 ZDB-PUB-150115-9; (sprouting angiogenesis process quality) ncv2Tg; ncv7Tg + MO2-cdc42 ZDB-PUB-150115-9; (has fewer parts of type endothelial cell) ncv1Tg; ncv6Tg + MO2-cdc42 ZDB-PUB-150115-9; 4 more
- nos2b (nitric oxide synthase 2b, inducible): (sprouting angiogenesis decreased occurrence) s843Tg + MO2-nos2b ZDB-PUB-180327-14; (decreased distribution) WT + MO2-nos2b ZDB-PUB-180327-14; (malformed) s843Tg + MO2-nos2b ZDB-PUB-180327-14
- tagln2 (transgelin 2): (blood vessel remodeling decreased process quality) tagln2<cqu1/cqu1>; s843Tg; sd2Tg ZDB-PUB-210730-6; (blood vessel endothelial cell migration decreased process quality) ci5Tg; y7Tg + MO2-tagln2 ZDB-PUB-210730-6
- birc5b (baculoviral IAP repeat containing 5b): (morphology) y1Tg + MO1-birc5b ZDB-PUB-090330-14; (apoptotic) WT + MO1-birc5b ZDB-PUB-090330-14; (proliferative region decreased functionality) WT + MO1-birc5b ZDB-PUB-090330-14
- nr2f1a (nuclear receptor subfamily 2, group F, member 1a): (structure) la116Tg + MO3-nr2f1a ZDB-PUB-140827-3; (structure) ci5Tg; y7Tg + MO2-nr2f1a ZDB-PUB-140827-3
- tnnt2a (troponin T type 2a (cardiac)): (fused with caudal vein plexus) s843Tg + MO1-tnnt2a ZDB-PUB-190910-1; (sprouting angiogenesis decreased occurrence) s843Tg + MO1-tnnt2a ZDB-PUB-180327-14; (malformed) s843Tg + MO1-tnnt2a ZDB-PUB-180327-14; 5 more
- s1pr1 (sphingosine-1-phosphate receptor 1): (morphology) y1Tg + MO2-s1pr1 ZDB-PUB-120907-16; (endothelial cell has extra parts of type endothelial cell filopodium) y1Tg + MO2-s1pr1 ZDB-PUB-120907-16; (decreased area) y1Tg + MO2-s1pr1 ZDB-PUB-121220-12; 2 more
- klf6a (KLF transcription factor 6a): (venous blood vessel morphogenesis decreased process quality) klf6a<cqu3/cqu3>; s843Tg; sd2Tg ZDB-PUB-210730-6; (hematopoietic stem cell decreased amount) klf6a<ioz102/ioz102>; ioz1Tg; s896Tg ZDB-PUB-170815-11; (blood vessel endothelial cell migration decreased process quality) ci5Tg; y7Tg + MO1-klf6a ZDB-PUB-210730-6; 4 more
- bay: (morphology) bay<s889/s889> (TL) ZDB-PUB-070614-17; (increased diameter) bay<s889/s889> (TL) ZDB-PUB-070614-17
- hoxd4a (homeobox D4a): (aplastic) y1Tg + MO1-hoxd4a ZDB-PUB-130416-9
- nr2f2 (nuclear receptor subfamily 2, group F, member 2): (malformed) y1Tg + MO2-nr2f2 ZDB-PUB-150108-9
- sel1l (SEL1L adaptor subunit of SYVN1 ubiquitin ligase): (morphology) s843Tg; sd2Tg + MO2-sel1l ZDB-PUB-171208-7
- slv: (morphology) slv<s887/s887>; s843Tg ZDB-PUB-070614-17
- mvda (mevalonate (diphospho) decarboxylase a): (decreased amount) y1Tg + MO1-mvda ZDB-PUB-210601-2
- tert (telomerase reverse transcriptase): (apoptotic) WT + MO1-tert ZDB-PUB-081022-9; (apoptotic) la781Tg + MO1-tert ZDB-PUB-081022-9
- lrp1ab (low density lipoprotein receptor-related protein 1Ab): (decreased branchiness) s843Tg + MO1-lrp1ab ZDB-PUB-120718-11
- pank2 (pantothenate kinase 2): (morphology) pank2<ubx1/ubx1> ZDB-PUB-221115-30; (edematous) AB + MO1-pank2 ZDB-PUB-151019-5; (irregularly shaped) AB + MO1-pank2 ZDB-PUB-151019-5; 1 more
- npas4l (neuronal PAS domain protein 4 like): (decreased amount) npas4l<bns59/bns59>; s843Tg ZDB-PUB-160716-21; (decreased amount) npas4l<s5/s5>; s843Tg ZDB-PUB-160716-21; (decreased amount) s843Tg + MO1-npas4l + MO2-npas4l ZDB-PUB-160716-21; 1 more
- vegfaa (vascular endothelial growth factor Aa): (morphology) y1Tg + MO2-vegfaa ZDB-PUB-121206-49; (aplastic) y1Tg + MO1-vegfaa ZDB-PUB-080801-13
- smyd3 (SET and MYND domain containing 3): (increased amount) AB + MO1-smyd3 ZDB-PUB-210603-22
- dab2 (DAB adaptor protein 2): (morphology) s843Tg + MO1-dab2 ZDB-PUB-120822-7; (angiogenic sprout decreased amount) s843Tg + MO1-dab2 ZDB-PUB-120822-7; (sprouting angiogenesis decreased process quality) dab2<mu410/mu410>; hu7135Tg ZDB-PUB-241114-79; 2 more
- hey2 (hes related family bHLH transcription factor with YRPW motif 2): (increased amount) y1Tg + MO1-hey2 ZDB-PUB-180224-5; (increased distribution) y1Tg + MO1-hey2 ZDB-PUB-180224-5
- hspa12b (heat shock protein family A (Hsp70) member 12B): (increased accumulation blood cell) WT + MO1-hspa12b ZDB-PUB-060921-13; (increased accumulation blood cell) WT + MO2-hspa12b ZDB-PUB-060921-13
- ccm2 (CCM2 scaffold protein): (dilated) sd2Tg; y1Tg + CRISPR1-ccm2 + CRISPR2-ccm2 + CRISPR3-ccm2 + CRISPR4-ccm2 ZDB-PUB-210521-4; (lumen obstructed) sd2Tg; y1Tg + CRISPR1-ccm2 + CRISPR2-ccm2 + CRISPR3-ccm2 + CRISPR4-ccm2 ZDB-PUB-210521-4; (dilated) y1Tg + CRISPR1-ccm2 + CRISPR2-ccm2 + CRISPR3-ccm2 + CRISPR4-ccm2 ZDB-PUB-210521-4; 7 more
- smad5 (SMAD family member 5): (aplastic) smad5<tc227a/tc227a> ZDB-PUB-970210-21
- npnta (nephronectin a): (cell population proliferation decreased occurrence) ci1Tg + MO2-npnta (AB) ZDB-PUB-250124-3
- slc2a10 (solute carrier family 2 member 10): (irregular spatial pattern) AB + MO1-slc2a10 ZDB-PUB-111129-35; (irregular spatial pattern) y1Tg + MO2-slc2a10 ZDB-PUB-111129-35
- utp15 (UTP15 small subunit processome component): (endothelial tip cell decreased amount) utp15<la1908/la1908>; la116Tg ZDB-PUB-111011-36; (complexity) utp15<la1908/la1908>; la116Tg ZDB-PUB-111011-36; (decreased thickness) utp15<la1908/la1908>; la116Tg ZDB-PUB-111011-36; 2 more
- birc5a (baculoviral IAP repeat containing 5a): (morphology) y1Tg + MO1-birc5a ZDB-PUB-090330-14; (apoptotic) WT + MO1-birc5a ZDB-PUB-090330-14; (proliferative region decreased functionality) WT + MO1-birc5a ZDB-PUB-090330-14
- tie1 (tyrosine kinase with immunoglobulin-like and EGF-like domains 1): (decreased size) tie1<bns208/bns208>; s843Tg ZDB-PUB-201002-150
- cltca (clathrin, heavy chain a (Hc)): (morphology) s843Tg + MO1-cltca ZDB-PUB-120822-7
- fars2 (phenylalanyl-tRNA synthetase 2, mitochondrial): (morphology) y1Tg + MO1-fars2 ZDB-PUB-210922-11; (morphology) y1Tg + MO2-fars2 ZDB-PUB-210922-11
- cpn1 (carboxypeptidase N subunit 1): (blood vessel development process quality) sd2Tg; y1Tg + MO3-cpn1 ZDB-PUB-170514-3; (decreased amount) TL + MO3-cpn1 ZDB-PUB-170514-3; (morphology) y1Tg + MO3-cpn1 ZDB-PUB-170514-3; 2 more
- etsrp (ETS1-related protein): (decreased amount) s843Tg + MO1-etsrp + MO2-etsrp ZDB-PUB-160716-21
- reg6: (morphology) reg6<j21/j21>; y1Tg ZDB-PUB-080331-5
- gata4 (GATA binding protein 4): (malformed) sd2Tg; y1Tg + MO1-gata4 ZDB-PUB-121019-9
- twsg1b (twisted gastrulation BMP signaling modulator 1b): (increased amount) y1Tg + MO1-twsg1b ZDB-PUB-180224-5; (mislocalised) y1Tg + MO1-twsg1b ZDB-PUB-180224-5; (increased distribution) y1Tg + MO1-twsg1b ZDB-PUB-180224-5; 1 more
- smarca5 (SNF2 related chromatin remodeling ATPase 5): (increased amount) smarca5<zko1049a/zko1049a> ZDB-PUB-211027-6; (blood coagulation, fibrin clot formation increased frequency) smarca5<zko1049a/zko1049a> ZDB-PUB-211027-6; (blood coagulation, fibrin clot formation increased frequency) smarca5<zko1049a/zko1049a>; sd2Tg/sd2Tg; y1Tg/y1Tg ZDB-PUB-211027-6; 1 more
- stk25b (serine/threonine kinase 25b): (edematous) WT + MO3-stk25b ZDB-PUB-120105-82
- gdf2 (growth differentiation factor 2): (decreased width) gdf2<zf3517/+>; la116Tg ZDB-PUB-200731-19; (structure) gdf2<zf3517/+>; la116Tg ZDB-PUB-200731-19; (immature) la116Tg; sd2Tg + MO1-gdf2 ZDB-PUB-130904-34
- nostrin (nitric oxide synthase trafficking): (malformed) y1Tg + MO3-nostrin ZDB-PUB-120706-13
- ackr3b (atypical chemokine receptor 3b): (malformed) WT + MO1-ackr3b + MO2-ackr3b ZDB-PUB-071001-17
- has2 (hyaluronan synthase 2): (dilated) sd2Tg; y1Tg + MO4-has2 ZDB-PUB-181215-16
